Organism: Homo sapiens
Source: Harmonizome dataset GeneRIF Biological Term Annotations
Set type: biological term
Association: gene-biological term associations from literature-supported statements describing functions of genes
Measurement: association by literature curation

Genes (60):
ANP32A, ATG13, ATP2A2, BID, CCAR2, CTNNB1, CUL1, DAXX, DDX3X, DHCR24, EIF2AK3, EIF4E, EMP2, ERN1, EXOC6, EZH2, F11R, FFAR4, FGF2, FLNC, GTF2IRD2, HDAC1, IGF1, IKBKE, ITGAV,
ITGB1, ITGB3, KAT7, LRRK2, MGMT, MIR203A, MORC2, MTOR, NCK1, NFKB1, OSBP, PABPC1, PCNA, PKP2, PLIN3, POMC, PRKD1, PXN, RB1CC1, SCN5A, SET, SMG5, SMG6, SMG7, SNAI1,
SOD1, STAT3, TCF7L2, TP53, TTN, ULK1, UPF1, URM1, VAPB, ZNF326

Gene set: integrating
